Organism: Homo sapiens
Source: DSigDB
Evidence: text mining of abstracts

Genes named with it (1):
- AATF (apoptosis antagonizing transcription factor): PMID 21767566, 21438623, 21438623, 20221871, 20447373, 21723309

Compound: TRI-P-CRESYL PHOSPHATE
